POU2F1 (POU class 2 homeobox 1)
Homo sapiens, ChEA3 tissue library, upper GI

Content: genes co-expressed with the factor in samples of this tissue

Co-expressed genes (300):
THSD7B, RP11-415K20.1, TPT1P1, TUBG1P, RP11-416H1.1, RP11-136C24.3, GAPDHP2, RP1-97D16.1, RAC1P1, DCDC2B, RP5-1107A17.2, ADAM18, LOXHD1, POU3F1, FOXI2, ACTN3, B3GALNT2, NPM1P46, PPIAL4G, LIN28A, GRM2, NOTCH2P1, RP11-814E24.1, CLYBL, EN2,
STK31, RPL7AP14, NPM1P8, CRYGD, BORCS7-ASMT, NKX2-1, RMND1, UBALD2, RP11-307P22.1, HMGB3P20, PALS1, PRMT8, FAM120C, ENPP7P8, PNKDP1, HOOK1, SNX27, UNC93B6, STX18, ZMYM3, FAM181B, MROH7, RP11-90D4.4, GOLGA6L7, GUCY2F,
BTBD19, AC073065.3, POU6F2, ZNF280C, NPM1P21, WFDC8, BCAT2, RPL22P11, CYP2T1P, UBE3D, ZNF609, SPATA2, FKBP1C, UBE2FP3, ZNF226, CALM1P1, PAPOLA, RP11-883G10.1, SLC15A4, RAB23, UCMA, RP11-267M23.7, RASL10B, RP11-505K1.1, AC009313.2,
KATNBL1P2, HORMAD2, RP11-697N18.1, DRD4, NDUFB4P11, PYY, TIGIT, PGPEP1, RSPO1, UBA6, ZNF438, AC021106.1, AKIP1, SPATA33, SLC22A8, HOXB13, SORCS2, PHYHIPL, CCDC144NL, MTND6P18, SCN1A, RNF181, ACP6, MIB1, FLRT2,
CSMD3, HEATR4, MARCHF5, WNT2B, CMC2, EVA1C, DLGAP3, NOC4L, ATP6V0C, TCF12, RAVER2, ANGPT2, HLA-V, RP1-228H13.1, DIXDC1, MAML3, PUDP, PITPNM1, SFXN3, SMIM20, FBXO22, FAM169BP, AP2A2, TRMT6, STX2,
AC013267.1, RP11-361M4.1, TXNRD3, ZNF585B, ZNF213, AC013439.4, GLMP, CASP9, TDP1, TOMM20, RPL23AP18, SLC27A1, TCF7, MAP3K1, PDE6G, TSGA10, PRLR, USP32P1, USP9YP4, PYURF, RASL11A, RPL21P17, TMEM116, IFIT1, SERTAD4BP,
KRABD1, CDKN1C, PNCK, KCTD9, RPS10P2, TMPRSS5, AC004386.4, RANGRF, ADGRV1, AOC1, PRR34, POLR2M, PLPP4, RP11-318G8.2, EMID1, CEP97, CCDC60, ZNRF3, HSPBAP1, QRICH2, AMZ1, RWDD1, NUBP2, PRRT1, EMC8,
CMB9-22P13.1, CTD-2562G15.2, CFAP68, FRAS1, MRPS31, DLAT, DPY19L3, CCDC106, EMILIN1, APOH, MDC1, MACROD2, USP36, NUPR1, MICAL1, LRG1, RP5-864K19.6, MRPL48, SPOPL, RFFL, TXN, FBXW10, KCNH8, SOX13, CIB2,
LYPLA1, HMG20B, PLEKHM3, RP11-460I13.6, ST6GAL2, KLHL28, HSP90AB3P, AC138517.6, IFT43, KRABD5, TSEN2, RSBN1, TEAD3, NDUFA5, NHLRC3, ETNK1, LYPD1, ELP1, VPS41, MST1P2, RNF115, TCEAL7, PMS2P5, CTD-2194F4.2, LMAN1,
CTC-454I21.3, RNF170, IER3IP1, INKA2, RP11-104G3.7, NOL11, ACVR2B, ASAH2, TNNI3, MARCHF10, ATG12, RP11-713H12.2, PPY, AC007325.2, RPL13AP5, TYW1, DCDC2, HGD, RPS3AP44, GEMIN7, FBXO11, NLRP11, RP11-270M14.1, CTNNA2, AL353662.1,
MSI2, RP11-492D6.3, ADI1, ZNF547, WDR55, ABHD15, SLC26A2, AMER3, FBXO3, BBS10, FUT9, AC073333.1, PRSS12, NLRP8, KNDC1, PLXNA3, RPL24P7, ARL4D, LAMTOR5, WEE2, ZNF677, TNFRSF9, ABCB7, RP4-635E18.9, WEE1,
DYNLT2, FAM219A, NEIL2, ZNF503, MEX3C, FAM167B, LRRC9, ABCD2, MAP3K2, AC240274.1, ZNF689, EXD3, RSPRY1, KCNJ14, MOCS3, GTF2B, PDCD6IPP2, NPAP1P3, MPP3, SLC35D4, CNIH4, MTA1, ZNF813, SHC2, ZBTB24
